Organism: Homo sapiens
Source: Harmonizome dataset GO Biological Process Annotations 2025
Set type: biological process
Association: gene-biological process associations from curated gene annotations
Measurement: association by literature curation

Genes (68):
- AGFG1 (ArfGAP with FG repeats 1)
- ALYREF (Aly/REF export factor)
- CASC3 (CASC3 exon junction complex subunit)
- CHTOP (chromatin target of PRMT1)
- DDX19B (DEAD-box helicase 19B)
- DDX25 (DEAD-box helicase 25)
- DDX39A (DExD-box helicase 39A)
- DDX39B (DExD-box helicase 39B)
- EIF4A3 (eukaryotic translation initiation factor 4A3)
- EIF4E (eukaryotic translation initiation factor 4E)
- FMR1 (fragile X messenger ribonucleoprotein 1)
- FYTTD1 (forty-two-three domain containing 1)
- GLE1 (GLE1 RNA export mediator)
- HHEX (hematopoietically expressed homeobox)
- HNRNPA1 (heterogeneous nuclear ribonucleoprotein A1)
- HNRNPA2B1 (heterogeneous nuclear ribonucleoprotein A2/B1)
- MAGOHB (mago homolog B, exon junction complex subunit)
- MCM3AP (minichromosome maintenance complex component 3 associated protein)
- NCBP1 (nuclear cap binding protein subunit 1)
- NCBP2 (nuclear cap binding protein subunit 2)
- NCBP3 (nuclear cap binding subunit 3)
- NOL6 (nucleolar protein 6)
- NPAP1 (nuclear pore associated protein 1)
- NUP107 (nucleoporin 107)
- NUP133 (nucleoporin 133)
- NUP153 (nucleoporin 153)
- NUP155 (nucleoporin 155)
- NUP160 (nucleoporin 160)
- NUP188 (nucleoporin 188)
- NUP214 (nucleoporin 214)
- NUP62 (nucleoporin 62)
- NUP85 (nucleoporin 85)
- NUP88 (nucleoporin 88)
- NUP98 (nucleoporin 98 and 96 precursor)
- NXF1 (nuclear RNA export factor 1)
- NXF2 (nuclear RNA export factor 2)
- NXF3 (nuclear RNA export factor 3)
- NXT1 (nuclear transport factor 2 like export factor 1)
- NXT2 (nuclear transport factor 2 like export factor 2)
- PHAX (phosphorylated adaptor for RNA export)
- POM121 (POM121 transmembrane nucleoporin)
- POM121C (POM121 transmembrane nucleoporin C)
- POM121L2 (POM121 transmembrane nucleoporin like 2)
- RAN (RAN, member RAS oncogene family)
- RBM15B (RNA binding motif protein 15B)
- RBM33 (RNA binding motif protein 33)
- RBM8A (RNA binding motif protein 8A)
- RNASE7 (ribonuclease A family member 7)
- SARNP (SAP domain containing ribonucleoprotein)
- SMG1 (SMG1 nonsense mediated mRNA decay associated PI3K related kinase)
- SMG5 (SMG5 nonsense mediated mRNA decay factor)
- SMG6 (SMG6 nonsense mediated mRNA decay factor)
- SMG7 (SMG7 nonsense mediated mRNA decay factor)
- SRSF3 (serine and arginine rich splicing factor 3)
- SSB (small RNA binding exonuclease protection factor La)
- THOC1 (THO complex subunit 1)
- THOC2 (THO complex subunit 2)
- THOC3 (THO complex subunit 3)
- THOC5 (THO complex subunit 5)
- THOC6 (THO complex subunit 6)
- THOC7 (THO complex subunit 7)
- TPR (translocated promoter region, nuclear basket protein)
- UPF1 (UPF1 RNA helicase and ATPase)
- UPF2 (UPF2 regulator of nonsense mediated mRNA decay)
- XPO1 (exportin 1)
- XPO5 (exportin 5)
- XPOT (exportin for tRNA)
- YTHDC1 (YTH N6-methyladenosine RNA binding protein C1)

Set: RNA export from nucleus
The directed movement of RNA from the nucleus to the cytoplasm. (Gene Ontology, GO_0006405)
Link: http://amigo.geneontology.org/amigo/term/GO:0006405
